# glycine cleavage complex

Organism: Schizosaccharomyces pombe
Source: Gene Ontology annotations
Aspect: cellular component
Evidence codes: IBA biological aspect of ancestor; IEA electronic annotation; ISO sequence orthology; ISS sequence or structural similarity

A protein complex that catalyzes the reversible oxidation of glycine. In E. coli, it has four components: dihydrolipoamide dehydrogenase, glycine dehydrogenase (decarboxylating), lipoyl-GcvH-protein and aminomethyltransferase, also known as L, P, H, and T.

Genes annotated directly (4):
- gcv2 (glycine cleavage complex subunit P): part of, ISO
- gcv1 (glycine decarboxylase T subunit gcv1): part of, IEA; ISS
- gcv3 (glycine decarboxylase complex subunit H): part of, IEA; IBA
- dld1 (dihydrolipoamide dehydrogenase Dld1): part of, ISO

Identifier: GO:0005960
Synonyms: glycine cleavage system; glycine decarboxylase complex; glycine dehydrogenase (decarboxylating) complex; glycine synthase complex
Parent terms: is a oxidoreductase complex; is a transferase complex
